HNRNPC (heterogeneous nuclear ribonucleoprotein C) (part 3 of 3)
Homo sapiens, GTRD 20.06

Method: at least one ChIP-seq meta-cluster of the factor in the promoter, -1000 to +100 bp from the transcription start site

Bound genes, continued:
ODAD2, ODAM, ODC1, ODR4, OGG1, OGT, OIP5-AS1, OLFML2A, OLFML2B, ONECUT2, OPA1, OPLAH, OPN3, OR6T1, OR7E14P, ORC3, ORC5, ORC6, ORMDL1, OS9, OSBP2, OSBPL5, OSBPL6, OSBPL9, OSCAR,
OSCP1, OSGEP, OTOAP1, OTOP2, OTUB2, OTUD1, OTUD4, OTUD5, OTUD7B, OTULIN, OTULIN-DT, OTULINL, OVOL2, OXCT1, OXNAD1, P2RY2, P2RY6, P3H3, P3H4, P4HA3, P4HB, PABPC1, PABPC1L, PABPC4, PABPN1,
PACC1, PACRG, PACRGL, PACS1, PACSIN3, PAF1, PAFAH1B1, PAFAH1B2, PAFAH1B3, PAICS, PAIP2, PAK1, PAK2, PAK4, PALD1, PALLD, PALM3, PALS1, PALS2, PAM16, PAN3, PANK4, PAPSS2, PAQR3, PAQR4,
PAQR5, PAQR5-DT, PAQR8, PARD3B, PARD6A, PARD6B, PARGP1, PARK7, PARL, PARM1, PARP1, PARP12, PARP16, PARP2, PARP4, PARP8, PARS2, PARVA, PASK, PATL1, PATL1-DT, PATZ1, PAWR, PAX1, PAX2,
PAX6, PAX9, PAXIP1, PAXIP1-DT, PBK, PBX3, PC, PCBP1, PCBP1-AS1, PCBP2, PCBP4, PCCA, PCDH9, PCDHA8, PCED1A, PCGF2, PCGF5, PCID2, PCK2, PCLAF, PCMT1, PCMTD1, PCNA, PCNT, PCNX1,
PCNX4-DT, PCSK4, PCSK6, PCSK7, PCYOX1, PCYOX1L, PCYT1A, PDAP1, PDCD6, PDCD6IPP2, PDCL3, PDE11A, PDE1A, PDE1B, PDE2A, PDE2A-AS1, PDE3B, PDE4A, PDE4C, PDE4DIP, PDE8A, PDGFA, PDGFB, PDGFD, PDGFRL,
PDHX, PDIA4, PDIA6, PDIK1L, PDK2, PDK3, PDK4, PDLIM1, PDLIM2, PDLIM4, PDLIM5, PDLIM7, PDP1, PDPR2P, PDS5A, PDS5B, PDX1, PDXK, PDXP-DT, PDZD7, PDZD9, PDZK1IP1, PEA15, PEBP1, PEBP4,
PECR, PEF1, PELI1, PELI3, PELO-AS1, PER1, PER2, PEX11B, PEX14, PEX26, PEX3, PEX5L, PEX5L-AS2, PFAS, PFDN2, PFKFB2, PFKFB3, PFKFB3-AS1, PFKL, PFN1, PFN2, PGAM1, PGAM5, PGAP2, PGAP3,
PGAP6, PGBD1, PGBD5, PGCKA1, PGD, PGF, PGK1, PGLS, PGLS-DT, PGM2L1, PGM3, PGM5, PGM5P2, PGM5P3-AS1, PGP, PGRMC2, PHACTR4, PHAF1, PHC2, PHETA1, PHF1, PHF10, PHF12, PHF13, PHF19,
PHF2, PHF21A, PHF23, PHF3, PHF7, PHF8, PHKA1, PHKG2, PHLDA2, PHLDA3, PHLDB1, PHLDB3, PHOSPHO2, PHPT1, PHTF1, PHYH, PHYKPL, PIANP, PIAS3, PIAS4, PICK1, PIDD1, PIERCE1, PIERCE2, PIEZO1,
PIEZO2, PIGA, PIGF, PIGH, PIGO, PIGO-AS1, PIGP, PIGU, PIGV, PIGW, PIGX, PIH1D1, PIK3C2B, PIK3CA, PIK3R1, PIK3R2, PIM1, PIM2, PIP4K2B, PIP4P2, PIP5KL1, PIPOX, PITHD1, PITPNA-AS1, PITPNC1,
PITPNM1, PITPNM2, PITX1, PITX1-AS1, PJVK, PKD1P3, PKD2, PKDCC, PKHD1L1, PKIA, PKM, PKMYT1, PKN1, PKN2, PKP4, PLA2G4E-AS1, PLA2G6, PLAAT3, PLAC9, PLAT, PLBD1-AS1, PLBD2, PLCD1, PLCD3, PLCG1,
PLCXD1, PLCXD2, PLD3, PLEC, PLEKHA1, PLEKHA2, PLEKHA6, PLEKHA7, PLEKHA8P1, PLEKHG4, PLEKHG4B, PLEKHG5, PLEKHH3, PLEKHM1P1, PLEKHM2, PLEKHM3, PLEKHO1, PLEKHO2, PLGRKT, PLIN3, PLIN4, PLK1, PLOD1, PLOD2, PLPP2,
PLPP5, PLPPR1, PLPPR2, PLRG1, PLSCR3, PLSCR4, PLXNA3, PLXNA4, PMAIP1, PMEL, PMEPA1, PMP22, PMPCA, PMPCB, PMS1, PMS2, PNCK, PNKD, PNMA8A, PNMT, PNPLA2, PNPLA3, PNPLA6, PNPLA7, PNPT1,
PNRC1, PNRC1-DT, PNRC2, POC1A, PODXL2, POFUT2, POFUT3, POFUT4, POGLUT1, POLA2, POLD1, POLD3, POLDIP2, POLE2, POLG, POLG-DT, POLH, POLI, POLM, POLQ, POLR1B, POLR1E, POLR2B, POLR2C, POLR2E,
POLR2F, POLR2H, POLR2I, POLR2J, POLR2J4, POLR2M, POLR3C, POLR3D, POLR3F, POLR3G, POLR3H, POLRMT, POMGNT1, POMP, POMT1, POMZP3, PON2, PON3, POP4, POPDC3, POR, PORCN, PORCN-DT, POU2AF3, POU2F1,
POU2F2, POU4F1, POU6F1, PPA2, PPAN, PPAN-P2RY11, PPARA, PPARD, PPARG, PPARGC1B, PPAT, PPCDC, PPCS, PPFIA1, PPFIA3, PPFIA4, PPFIBP2, PPHLN1, PPIA, PPID, PPIF, PPIG, PPIL2, PPIP5K2, PPM1F,
PPM1J, PPM1K, PPM1K-DT, PPM1L, PPM1N, PPME1, PPP1CA, PPP1CC, PPP1R12C, PPP1R14B, PPP1R15A, PPP1R15B, PPP1R16A, PPP1R18, PPP1R26, PPP1R37, PPP1R3B, PPP1R3D, PPP1R3F, PPP1R42, PPP1R7, PPP2CB, PPP2R2D, PPP2R3A, PPP2R3B,
PPP2R5C, PPP3CA, PPP3CA-DT, PPP3CC, PPP3R1, PPP4R1, PPP4R2, PPP4R3A, PPP4R3B, PPP4R3B-DT, PPP4R4, PPP5D1P, PPP6R2, PPRC1, PPT1, PRADC1, PRAME, PRAME-AS, PRAP1, PRC1, PRCD, PRDM1, PRDM10, PRDM10-DT, PRDM11,
PRDM16, PRDM16-DT, PRDM2, PRDM4, PRDM8, PRDX1, PRDX2, PRDX4, PRDX5, PRELID2, PRELID3A, PRELID3BP5, PREX2, PRICKLE1, PRICKLE2, PRICKLE2-DT, PRICKLE3, PRIM1, PRIMPOL, PRKAA1, PRKAB2, PRKACA, PRKAG2, PRKAR1A, PRKAR1B,
PRKAR1B-AS1, PRKAR2A, PRKAR2A-AS1, PRKCB, PRKCH, PRKCQ, PRKCQ-AS1, PRKCSH, PRKCZ, PRKD1, PRKD2, PRKDC, PRKG1, PRKN, PRKRA, PRKRIP1, PRMT1, PRMT2IP, PROCA1, PROCR, PRODHLP, PROM1, PRORSD1P, PROSER1, PROSER2,
PROX1, PRPF19, PRPF3, PRPF39, PRPF39-DT, PRPF4, PRPF40A, PRPF40B, PRPH, PRR12, PRR14L, PRR16, PRR36, PRR5, PRRC2A, PRRT1B, PRRT2, PRRT4, PRSS12, PRSS27, PRSS56, PRUNE2, PRXL2B, PSD, PSD3,
PSIP1, PSMA1, PSMA7, PSMB9, PSMC3, PSMC3IP, PSMC5, PSMD1, PSMD13, PSMD2, PSMD5, PSMD6, PSMD7, PSMD7-DT, PSMD8, PSME2P3, PSME3, PSME3IP1, PSMG1, PSMG2, PSTPIP2, PTBP1, PTBP2, PTCD1, PTCH1,
PTCH2, PTDSS1, PTEN, PTGER1, PTGER3, PTGES2, PTGES2-DT, PTGES3L, PTGES3L-AARSD1, PTGFRN, PTGR3, PTHLH, PTK6, PTK7, PTMS, PTPA, PTPN12, PTPN14, PTPN18, PTPN21, PTPN6, PTPN7, PTPRA, PTPRB, PTPRCAP,
PTPRD, PTPRD-AS1, PTPRD-DT, PTPRF, PTPRJ, PTPRK, PTPRS, PTPRU, PTPRZ1, PTRH1, PTS, PTTG1, PTTG1IP, PUF60, PURA, PURB, PURG, PUS10, PVALB, PWP1, PWWP3A, PXK, PXMP4, PXN, PXT1,
PYCR1, PYCR2, PYCR3, PYGL, PYM1, QKI, QPCT, QSER1, QSOX1, QSOX2, QTGAL, QTRT1, R3HCC1, R3HCC1L, R3HDM1, R3HDM2, R3HDM2-DT, RAB11A, RAB11FIP3, RAB11FIP4, RAB11FIP5, RAB15, RAB23, RAB26, RAB27A,
RAB2A, RAB33B, RAB33B-AS1, RAB39A, RAB3C, RAB3D, RAB3IP, RAB3IP-DT, RAB40B, RAB4A, RAB4A-AS1, RAB4B, RAB5C, RAB6A, RAB8B, RAB9A, RABAC1, RABEP1, RABEP2, RABEPK, RABGAP1L, RABGAP1L-DT, RABIF, RAC1, RAC3,
RAD17, RAD18, RAD21, RAD21-AS1, RAD21L1, RAD50, RAD51C, RAD51D, RAD52, RAD54B, RAD9B, RADIL, RAE1, RAET1G, RAG1, RAI1, RAI2, RALA, RALGAPA1P1, RALGDS, RALGPS1, RALYL, RAMP1, RAN, RANBP10,
RANBP3, RANBP3-DT, RANBP9, RANGRF, RAP1GAP, RAP1GAP2, RAP2C, RAP2C-AS1, RAPGEF1, RAPGEF3, RAPH1, RAPSN, RARA, RARG, RARRES2, RARS1, RARS2, RASA1, RASA2, RASAL1, RASD1, RASD2, RASGEF1C, RASGRF1, RASGRF2,
RASGRP2, RASSF4, RASSF5, RASSF7, RAVER1, RAX, RBBP8, RBBP9, RBCK1, RBFOX2, RBL1, RBL2, RBM10, RBM11, RBM12, RBM15, RBM15B, RBM18, RBM22, RBM27, RBM27-POU4F3, RBM28, RBM33, RBM39, RBM4B,
RBM7, RBMS1, RBMX2, RBP1, RBP4, RBPJ, RBPJL, RBPMS, RBPMS-AS1, RBSN, RBX1, RC3H2, RCAN1, RCAN2, RCAN2-DT, RCBTB1, RCC2, RCOR2, RCOR3, RCSD1, RDH10, RDH11, RDH13, REEP4, REEP6,
RELL2, RELN, REN, REPIN1, REPS1, RER1, RERE, RERG, RESP18, REST, RETREG2, REV1, REV3L, REXO1, RFC5, RFFL, RFT1, RFTN1, RFX3, RFXANK, RGL1, RGMB, RGP1, RGPD8, RGS14,
RGS17, RGS3, RGS5, RGS6, RGS7, RGS9, RHBDD1, RHBDD2, RHBDD3, RHBDF1, RHBDF2, RHBDL1, RHBG, RHCE, RHCG, RHEBL1, RHNO1, RHOBTB1, RHOBTB2, RHOBTB2-AS1, RHOD, RHOF, RHOG, RHOQ, RHOT1,
RHOT2, RIBC1, RIBC2, RIC8A, RICTOR, RIF1, RILP, RILPL1, RILPL2, RIMS1, RIMS3, RIMS4, RINT1, RIOX1, RIOX2, RIPK1, RIPOR1, RIPPLY2, RIT1, RLF, RMI1, RMND1, RMND5B, RMP64, RMRP,
RN7SK, RN7SKP114, RN7SKP119, RN7SKP175, RN7SL160P, RN7SL30P, RN7SL32P, RN7SL471P, RN7SL521P, RN7SL525P, RNA5SP174, RNA5SP18, RNA5SP19, RNA5SP221, RNA5SP283, RNA5SP284, RNA5SP351, RNA5SP528, RNASEH2B, RNASEH2C, RNF10, RNF111, RNF114, RNF115, RNF121,
RNF123, RNF130, RNF138, RNF14, RNF144B, RNF145, RNF149, RNF150, RNF152, RNF157, RNF157-AS1, RNF166, RNF167, RNF168, RNF169, RNF170, RNF180, RNF187, RNF19A, RNF2, RNF208, RNF214, RNF215, RNF216, RNF217,
RNF220, RNF24, RNF38, RNF44, RNF6, RNF7, RNF8, RNFT1, RNFT1-DT, RNGTT, RNH1, RNPEP, RNPEPL1, RNPS1, RNU12, RNU5A-1, RNU5A-8P, RNU5D-1, RNU5E-4P, RNU6-1, RNU6-1019P, RNU6-218P, RNU6-223P, RNU6-299P, RNU6-7,
RNU6-714P, RNU6-9, RNU6-92P, RNU6ATAC, RNU7-27P, ROBO3, ROCK1P1, ROCK2, ROGDI, ROM1, ROR1, RORA, RORA-AS1, RP2, RPA1, RPAP1, RPAP2, RPAP3, RPGR, RPGRIP1, RPH3AL, RPL10, RPL10A, RPL13, RPL13A,
RPL13P5, RPL14, RPL18A, RPL21P25, RPL22, RPL23AP79, RPL26, RPL27, RPL3, RPL37A, RPL3L, RPL7, RPL7A, RPL7L1, RPN1, RPP25L, RPP30, RPP38, RPP38-DT, RPPH1, RPRD1A, RPRD2, RPRM, RPS11, RPS14,
RPS15A, RPS16, RPS19, RPS19BP1, RPS20, RPS23, RPS27L, RPS27P28, RPS28, RPS3, RPS4X, RPS6KA2, RPS6KA3, RPS6KA4, RPS6KB2, RPS6KC1, RPS6KL1, RPS6P24, RPSAP31, RPTOR, RPUSD3, RRAD, RRAGC-DT, RRAGD, RRBP1,
RRM1, RRM2, RRM2B, RRP12, RRP36, RRP7A, RRP7BP, RSAD1, RSBN1, RSBN1L, RSL1D1, RSPH1, RSPH1-DT, RSPH14, RSPO1, RSPO3, RSPRY1, RSRC1, RSRP1, RTBDN-AS1, RTEL1, RTEL1-TNFRSF6B, RTKN2, RTL10, RTN1,
RTN2, RTN3, RTN4R, RTRAF, RUBCN, RUBCNL, RUFY2, RUNDC3A, RUNDC3B, RUNX2, RUNX3, RUSC1, RUSC2, RUVBL2, RWDD3, RWDD3-DT, RWDD4, RXRA, S1PR2, S1PR5, SAAL1, SACK1G, SACK1H, SAE1, SAFB2,
SALL1, SALL4, SAMD10, SAMD11, SAMD13, SAMD14, SAMD15, SAMD3, SAMD4B, SANBR, SAP30, SAP30-DT, SAR1A, SAR1B, SARAF, SARM1, SARS1, SARS2, SART1, SART3, SATB1, SATB2, SAXO3, SAXO6, SAYSD1,
SBF2, SBNO2, SC5D, SCAF4, SCAF8, SCAI, SCAMP1, SCAMP1-AS1, SCAMP2, SCAMP3, SCAMP4, SCAMP5, SCAND3, SCAP, SCAPER, SCARA3, SCARF2, SCARNA13, SCD, SCFD1, SCG5, SCMH1-DT, SCML2, SCN1A, SCN1B,
SCN3B, SCN4B, SCN5A, SCN8A, SCN9A, SCNN1D, SCOC, SCP2, SCRN2, SCRT1, SCUBE1, SCUBE3, SCYL1, SDC1, SDC2, SDCCAG8, SDF2L1, SDHA, SDHAF3, SDHAF4, SDHAP2, SDHAP3, SDHB, SDHC, SEC11A,
SEC11C, SEC13, SEC14L1, SEC14L5, SEC1P, SEC22C, SEC24B, SEC24D, SEC31A, SEH1L, SEL1L, SEL1L2, SELENOH, SELENOM, SELENON, SELENOP, SELENOS, SELENOV, SEMA3C, SEMA3D, SEMA3F, SEMA3G, SEMA4C, SEMA5B, SEMA6A,
SEMA6D, SENP3, SENP8, SEPHS1P6, SEPTIN2, SEPTIN3, SEPTIN5, SEPTIN7P9, SEPTIN8, SEPTIN9, SERBP1, SERHL2, SERINC5, SERP1, SERPINB1, SERPINB6, SERPINB8, SERPINB9, SERTAD2, SERTAD3, SERTAD3-AS1, SESN1, SESTD1, SETD1A, SETD2,
SETD3, SETD5, SETD9, SETMAR, SEZ6, SF3A1, SF3B1, SFI1, SFMBT1, SFR1, SFT2D2, SFT2D3, SFTA2, SFTPC, SFXN3, SFXN4, SFXN5, SGK1, SGK3, SGMS1, SGO2, SGPL1, SGSH, SGSM1, SGSM2,
SGSM3, SH2B2, SH2B3, SH2D2A, SH2D3C, SH2D4A, SH2D6, SH2D7, SH3BGR, SH3BGRL3, SH3BP1, SH3BP5, SH3GLB2, SH3PXD2B, SH3RF1, SH3YL1, SHANK2, SHARPIN, SHH, SHISA2, SHISA8, SHISA9, SHOC2, SHOX2, SHPK,
SHQ1, SHROOM1, SHTN1, SIAH1, SIDT1, SIDT2, SIGIRR, SIGMAR1, SIK2, SIL1, SIN3B, SINHCAF, SIPA1, SIPA1L3, SIRT1, SIRT2, SIRT3, SIRT5, SIRT6, SIRT7, SIX1, SIX2, SIX5, SKAP2, SKI,
SKIC8, SKIDA1, SKIL, SKOR1-AS1, SKP1, SLC10A3, SLC11A2, SLC12A4, SLC12A5, SLC12A5-AS1, SLC12A6, SLC12A7, SLC12A9, SLC12A9-AS1, SLC13A3, SLC15A4, SLC16A1, SLC16A2, SLC16A6, SLC16A9, SLC17A9, SLC18B1, SLC1A2, SLC1A4, SLC1A5,
SLC20A2, SLC22A17, SLC22A23, SLC22A3, SLC22A31, SLC22A4, SLC22A5, SLC25A11, SLC25A14, SLC25A16, SLC25A19, SLC25A20, SLC25A21, SLC25A23, SLC25A28, SLC25A29, SLC25A36, SLC25A37, SLC25A42, SLC25A43, SLC25A45, SLC25A48, SLC25A5, SLC25A5-AS1, SLC26A10P,
SLC26A11, SLC26A2, SLC27A4, SLC27A5, SLC29A1, SLC29A3, SLC2A11, SLC2A4RG, SLC2A9, SLC30A1, SLC30A10, SLC30A3, SLC30A4, SLC30A7, SLC31A1, SLC31A2, SLC33A1, SLC33A2, SLC34A2, SLC34A3, SLC35A1, SLC35A3, SLC35A5, SLC35B1, SLC35B2,
SLC35B3, SLC35B4, SLC35C1, SLC35D4, SLC35E1, SLC35E2B, SLC35E4, SLC35F2, SLC35G1, SLC36A1, SLC36A4, SLC37A1, SLC37A2, SLC37A3, SLC38A1, SLC38A10, SLC38A11, SLC38A12, SLC38A2, SLC38A2-AS1, SLC38A4-AS1, SLC38A9, SLC39A1, SLC39A10, SLC39A14,
SLC39A7, SLC3A2, SLC40A1, SLC41A3-AS1, SLC43A1, SLC43A2, SLC44A2, SLC46A1, SLC46A2, SLC48A1, SLC4A2, SLC4A8, SLC4A8-AS1, SLC50A1, SLC5A3, SLC5A9, SLC61A1, SLC66A2, SLC66A3, SLC67A1, SLC67A2, SLC68A1, SLC6A14, SLC6A20, SLC6A8,
SLC6A9, SLC71A1, SLC71A2, SLC71A3P, SLC75A1, SLC7A1, SLC8A2, SLC8B1, SLC9A1, SLC9A2, SLC9A3-OT1, SLC9A6, SLC9A7P1, SLC9B1, SLC9B2, SLCO3A1, SLCO4A1, SLCO4C1, SLF2, SLIRP-OT1, SLMAP, SLTM, SLU7, SLX9, SMAD1,
SMAD2, SMAD3, SMAD6, SMAD7, SMAD9, SMAGP, SMAP1, SMARCA2, SMARCA4, SMARCAL1, SMARCC2, SMARCD2, SMARCD3, SMC1A, SMCO4, SMCR8, SMG1, SMG1P3, SMG5, SMIM1, SMIM10L1, SMIM12, SMIM13, SMIM19, SMIM26,
SMIM29, SMIM5, SMIM7, SMKR1, SMNDC1, SMOC1, SMOX, SMPD1, SMPD4BP, SMTN, SMU1, SMUG1, SMURF1, SMURF2, SMYD2, SMYD3, SMYD4, SNAP23, SNAP25-AS1, SNAP29, SNAP47, SNAPC2, SNAPC4, SNAPC5, SNAPIN,
SNCAIP, SND1, SNHG1, SNHG10, SNHG16, SNHG19, SNHG26, SNHG28, SNHG31, SNHG32, SNHG4, SNHG7, SNN, SNORA13, SNORA14B, SNORA57, SNORC, SNORD113-9, SNORD12C, SNORD15A, SNORD2, SNORD22, SNORD24, SNORD30, SNORD43,
SNORD46, SNORD48, SNORD54, SNORD55, SNORD60, SNRK, SNRNP200, SNRPA1, SNRPA1-DT, SNRPD1, SNRPD3, SNTB1, SNTB2, SNTG1, SNU13, SNX1, SNX10, SNX10-AS1, SNX11, SNX12, SNX14, SNX15, SNX16, SNX17, SNX21,
SNX25, SNX25P1, SNX33, SNX8, SOAT1, SOBP, SOCS1, SOCS2, SOCS2-AS1, SOCS3, SOCS4, SOCS5, SOD1, SOD2, SORBS2, SORBS3, SORCS1, SORCS2, SORD, SORD2P, SORL1, SOS1, SOS2, SOWAHB, SOWAHD,
SOX12, SOX8, SOX9-AS1, SP1, SP3, SP4, SP6, SP8, SP9, SPACA6, SPACA9, SPAG1, SPAG4, SPAG5, SPAG9, SPART, SPART-AS1, SPATA1, SPATA2, SPATA20, SPATA2L, SPATA6, SPATA7, SPATS2L, SPCS3-AS1,
SPDL1, SPDYA, SPECC1, SPEF1, SPEG, SPEN, SPESP1, SPG11, SPG21, SPHK1, SPHK2, SPICE1, SPIDR, SPIN1, SPIN2B, SPIN4, SPINT1, SPINT1-AS1, SPIRE1, SPIRE2, SPMIP4, SPNS1, SPON2, SPOP, SPPL2A,
SPPL2B, SPRED1, SPRED3, SPRY4, SPRYD3, SPSB4, SPTBN1, SPTBN4, SPTBN5, SPTLC1, SPTSSA, SQLE, SQLE-DT, SQSTM1, SRA1, SRC, SRCIN1, SRD5A1, SRD5A3-AS1, SREK1, SRI, SRM, SRMS, SRP54, SRP68,
SRP9, SRPK1, SRPK2, SRPRA, SRPRB, SRRD, SRRM1, SRRM2, SRRM2-AS1, SRRM3, SRRM5, SRRT, SRSF10, SRSF11, SRSF2, SRSF4, SS18, SS18L2, SSB, SSBP3, SSBP4, SSH1, SSH2, SSH3, SSPN,
SSR4P1, SSRP1, SSU72-AS1, SSX2IP, ST13, ST20-MTHFS, ST3GAL1, ST3GAL5, ST6GAL1, ST6GALNAC2, ST6GALNAC4, ST6GALNAC6, ST7L, STAC, STAG2, STAG3, STAM, STAM-DT, STAMBP, STAP2, STARD10, STARD3, STARD5, STARD8, STAT2,
STAT5B, STAU1, STC2, STIM1, STIM1-AS1, STIP1, STK24, STK26, STK3, STK32C, STK33, STK38L, STK4, STK4-DT, STK40, STKLD1, STMN3, STMND1, STN1, STOM, STOML1, STOML2, STON2, STRIP1, STRIP2,
STRN4, STT3B, STUB1, STX10, STX18, STX18-AS1, STX1A, STX2, STX6, STX8, STXBP1, STXBP2, STXBP5, STYX, STYXL1, SUCLG2-DT, SUCO, SUFU, SUGCT, SUGP1, SUGT1, SUGT1-DT, SUGT1P3, SULF2, SULT6B1,
SUMO2, SUN2, SUPT16H, SUPT20H, SUPT3H, SUPT5H, SURF1, SURF2, SUSD1, SUSD4, SUZ12, SV2B, SVIL, SWI5, SWT1, SYAP1, SYDE2, SYMPK, SYNC, SYNCRIP, SYNE1, SYNE3-AS1, SYNGR2, SYNGR4, SYNM,
SYPL1, SYT11, SYT17, SYT2, SYT5, SYT7, SYTL1, SYTL2, SZRD1, TACC1, TACC3, TAF12, TAF15, TAF1B, TAF1D, TAF4B, TAF5L, TAF6L, TAF7, TAF8, TAF9, TAFA4, TAFA5, TAGLN2, TANC1,
TANGO2, TANGO6, TAOK3, TAP1, TAP2, TARBP1, TARBP2, TARDBP, TAS1R1, TASOR, TASP1, TAT-AS1, TATDN1, TATDN2, TATDN3, TBC1D1, TBC1D14, TBC1D16, TBC1D17, TBC1D2, TBC1D20, TBC1D22B, TBC1D25, TBC1D2B, TBC1D31,
TBC1D5, TBC1D8, TBC1D9B, TBCB, TBCCD1, TBCEL, TBL1X, TBL2, TBPL1, TBX1, TBX2, TBX3, TBX6, TBXA2R, TBXAS1, TCAF1, TCAIM, TCAM1P, TCAP, TCEA2, TCEA3, TCEANC2, TCF24, TCF25, TCF3,
TCF7, TCF7L1, TCF7L2, TCFL5, TCN2, TCOF1, TCP11L2, TCTA, TCTN1, TCTN3, TDP1, TDRD10, TDRD3, TDRD7, TDRP, TECPR2, TEDC2, TEDC2-AS1, TEF, TENT4A, TENT4B, TENT5A, TENT5C, TENT5C-DT, TEP1,
TEPSIN, TES, TESK1, TESMIN, TET2, TEX10, TEX14, TEX2, TEX261, TEX264, TEX41, TEX9, TFAP2A, TFAP2E-AS1, TFAP4, TFB2M, TFDP1, TFDP2, TFEB, TGDS, TGFA, TGFB2, TGFBR3, TGIF1, TGIF2,
TGM2, TGS1, THADA, THAP1, THAP4, THAP7, THAP7-AS1, THAP8, THAP9-AS1, THBS1, THBS3, THBS3-AS1, THBS4, THEM6, THNSL1, THOC3, THOC7, THRAP3, THSD1, THSD4, THSD7A, THUMPD2, THUMPD3-AS1, TIAL1, TICAM1,
TICAM2, TIFA, TIGD2, TIGD4, TIGD7, TIMCC, TIMM17A, TIMM21, TIMM22, TIMM23, TIMM23B, TIMM44, TIMM50, TIMMDC1, TINAGL1, TINCR, TIPARP, TIPE1, TIPE3, TIPIN, TJAP1, TJP3, TK1, TK2, TKFC,
TLCD3A, TLCD3B, TLDC2, TLE1, TLE3, TLE5, TLE6, TLK1, TLK2, TLL1, TLN2, TLNRD1, TLX2, TM2D2, TM2D3, TM6SF2, TM7SF2, TM7SF3, TMA16, TMA7, TMBIM1, TMBIM6, TMC7, TMCC2, TMCO1,
TMCO4, TMCO6, TMED1, TMED8, TMEFF1, TMEM101, TMEM106A, TMEM106B, TMEM106C, TMEM107, TMEM109-DT, TMEM114, TMEM120A, TMEM121, TMEM127, TMEM128, TMEM129, TMEM131, TMEM132A, TMEM132B, TMEM134, TMEM135, TMEM141, TMEM143, TMEM145,
TMEM14A, TMEM158, TMEM160, TMEM161B, TMEM161B-DT, TMEM163, TMEM165, TMEM168, TMEM169, TMEM175, TMEM177, TMEM178B, TMEM179B, TMEM18, TMEM18-DT, TMEM182, TMEM183A, TMEM184B, TMEM185B, TMEM187, TMEM198B, TMEM200A, TMEM200B, TMEM208, TMEM214,
TMEM216, TMEM217, TMEM219, TMEM220, TMEM220-AS1, TMEM221, TMEM222, TMEM223, TMEM235, TMEM237, TMEM242, TMEM248, TMEM253, TMEM255B, TMEM258, TMEM260, TMEM267, TMEM278, TMEM30A-DT, TMEM35B, TMEM38A, TMEM38B, TMEM39A, TMEM39B, TMEM41A,
TMEM42, TMEM45A, TMEM50A, TMEM59, TMEM59L, TMEM61, TMEM63A, TMEM63B, TMEM64, TMEM68, TMEM69, TMEM70, TMEM74, TMEM79, TMEM80, TMEM86A, TMEM87A, TMEM8B, TMEM9, TMEM91, TMEM98, TMOD3, TMPPE, TMPRSS3, TMTC1,
TMUB1, TMUB2, TMX4, TNFAIP1, TNFAIP8, TNFRSF10C, TNFRSF11B, TNFRSF12A, TNFRSF19, TNFRSF21, TNFRSF25, TNFSF12, TNFSF9, TNIP2, TNK1, TNK2, TNNC2, TNPO2, TNPO3, TNRC18, TNRC6B, TNRC6C, TNS1, TNS2-AS1, TOB1,
TOB1-AS1, TOB2, TOE1, TOLLIP, TOM1L1, TOMM20, TOMM5, TONSL, TOP2B, TOP3A, TOP3B, TOP6BL, TOR1AIP1, TOR1B, TOR2A, TOR4A, TOX-DT, TOX3, TP53BP1, TP53I13, TP53TG1, TPBG, TPCN1, TPI1P2, TPK1,
TPM1, TPM3P9, TPR, TPRA1, TRA2A, TRA2B, TRABD2B, TRADD, TRAF1, TRAF2, TRAF3, TRAF3IP2-AS1, TRAF6, TRAF7, TRAM1, TRAM1L1, TRAM2, TRAM2-AS1, TRAPPC1, TRAPPC10, TRAPPC11, TRAPPC12, TRAPPC14, TRAPPC2L, TRAPPC3,
TRAPPC5, TRAPPC8, TRAPPC9, TRAV17, TRAV3, TRAV30, TRAV38-2DV8, TRDJ4, TRDMT1, TRERF1, TRIAP1, TRIB2, TRIB3, TRIM13, TRIM14, TRIM17, TRIM25, TRIM26, TRIM27, TRIM28, TRIM29, TRIM3, TRIM36, TRIM41, TRIM47,
TRIM52, TRIM59, TRIM62, TRIM65, TRIM71, TRIM8, TRIM9, TRIO, TRIOBP, TRIP10, TRIP11, TRIP12, TRIP13, TRIP4, TRIP6, TRIR, TRMO, TRMT1, TRMT10B, TRMT112, TRMT44, TRMT6, TRMT61B, TRMU, TRNAU1AP,
TRPC3, TRPM3, TRPM4, TRPM6, TRPT1, TRPV3, TSC1, TSC2, TSC22D1, TSC22D2, TSC22D3, TSC22D4, TSEN15, TSEN2, TSEN34, TSEN54, TSFM, TSGA10, TSHZ1, TSKU, TSKU-AS1, TSLIG3C, TSN, TSNARE1, TSNAXIP1,
TSPAN10, TSPAN11, TSPAN14, TSPAN33, TSPAN7, TSPAN9, TSPEAR-AS1, TSPOAP1, TSPYL2, TSR1, TSSK3, TTBK2, TTC14, TTC14-DT, TTC16, TTC19, TTC21A, TTC23, TTC3, TTC33, TTC39A, TTC4, TTC6, TTC9B, TTI2,
TTK, TTL, TTLL1, TTLL11, TTLL12, TTLL13, TTLL4, TTLL7, TTPA, TTPAL, TTYH1, TTYH3, TUBA1B, TUBA1C, TUBA4A, TUBA8, TUBB, TUBB3, TUBB8, TUBG2, TUBGCP3, TUFT1, TULP3, TULP4, TUSC2,
TUT4, TUT7, TVP23C, TVP23C-CDRT4, TWNK, TWSG1, TWSG1-DT, TXLNG, TXN2, TXNDC11, TXNDC15, TXNDC17, TXNDC5, TXNL1, TXNL4A, TXNRD1, TXNRD2, TYR, TYRO3, TYSND1, U2SURP, U2SURP-AS1, UAP1, UBA1, UBA5,
UBAC2, UBAC2-AS1, UBALD1, UBALD2, UBAP1, UBAP2, UBAP2L, UBE2A, UBE2B, UBE2C, UBE2D1, UBE2D3, UBE2E2, UBE2E2-DT, UBE2E3, UBE2F, UBE2F-SCLY, UBE2G2, UBE2I, UBE2J1, UBE2J2, UBE2K, UBE2L3, UBE2L5, UBE2M,
UBE2N, UBE2Q2, UBE2R2, UBE2R2-AS1, UBE2V1, UBE2V2, UBE2W, UBE3A, UBE3B, UBE3C, UBE3D, UBIAD1, UBL4A, UBL7, UBL7-DT, UBP1, UBQLN2, UBQLN4, UBR3, UBR4, UBTF, UBXN1, UBXN2B, UBXN4, UCP1,
UCP2, UFD1-AS1, UFL1, UFSP2, UGCG, UGDH, UGDH-AS1, UGGT1, UGP2, UGT2B7, UHMK1, UHRF1, UICLM, ULBP1, ULK1, UMPS, UNC119, UNC13A, UNC13B, UNC50, UNC80, UNC93B1, UNK, UNKL, UNKL-AS1,
UPF1, UPF3A, UPP1, UPP2, UQCC1, UQCC2, UQCC3, UQCC5, UQCR10, UQCRC1, URAHP, URB2, URI1, UROS, USB1, USF2, USH1G, USHBP1, USP1, USP10, USP11, USP12, USP19, USP2, USP2-AS1,
USP20, USP21, USP22, USP25, USP28, USP3-AS1, USP30, USP31, USP33, USP34, USP38, USP38-DT, USP39, USP4, USP40, USP42, USP45, USP46, USP46-DT, USP49, USP53, USP54, USP7, USP9X, USPL1,
UTP18, UTP20, UTP23, UTP4, UTRN, UXS1, VAMP5, VAMP7, VAMP8, VAPA, VARS1, VASP, VAT1L, VAV2, VAX2, VCF2, VCPKMT, VDR, VEGFB, VEPH1, VEZF1, VGF, VIPR1, VIRMA, VIRMA-DT,
VKORC1, VLDLR, VLDLR-AS1, VMA12, VMA22, VMAC, VMP1, VPS13A, VPS13C, VPS13D, VPS16, VPS18, VPS26C, VPS28, VPS29, VPS35, VPS37B, VPS37D, VPS39, VPS4B, VPS51, VPS54, VPS72, VPS9D1, VRK2,
VSIR, VSTM2A, VTN, VWA5B2, VWA7, VWA8-AS1, WAC, WARS2, WARS2-AS1, WASF2, WASHC2A, WASHC5, WBP1, WBP11, WDFY1, WDHD1, WDR24, WDR25, WDR31, WDR33, WDR36, WDR38, WDR41, WDR43, WDR48,
WDR53, WDR55, WDR59, WDR6, WDR62, WDR70, WDR73, WDR81, WDR83, WDR87, WDSUB1, WEE1, WFDC2, WFDC3, WFS1, WIPF2, WIPI1, WIPI2, WIZ, WNK4, WNT1, WNT10A, WNT11, WNT3, WNT5A-AS1,
WNT7A, WNT7B, WRAP73, WRN, WSB1, WSCD1, WT1-AS, WTAP, WTIP, WWC1, WWC2, WWC2-AS2, WWOX, WWTR1, WWTR1-AS1, XBP1, XNDC1N, XPNPEP3, XPO1, XPO4, XPO5, XPO6, XPOT, XPR1, XRCC1,
XRCC3, XRCC6, XTBD1, XXYLT1, XYLB, YAF2, YAP1, YBEY, YES1, YIF1A, YIF1B, YIPF7, YJU2B, YKT6, YLPM1, YME1L1, YOD1, YPEL2, YPEL3, YPEL3-DT, YPEL5, YRDC, YTHDC1, YTHDF1, YTHDF2,
YTHDF3, YWHAQ, YWHAZ, YY1, YY1AP1, Y_RNA, Z93241.1, Z93930.2, Z95114.4, Z97653.1, ZAR1, ZAR1L, ZBED1, ZBED5, ZBED5-AS1, ZBED8L, ZBTB12, ZBTB17, ZBTB20, ZBTB33, ZBTB34, ZBTB35, ZBTB37, ZBTB38, ZBTB4,
ZBTB41, ZBTB48, ZBTB49, ZBTB7C, ZBTB8B, ZC2HC1A, ZC2HC1C, ZC3H10, ZC3H12A, ZC3H12D, ZC3H14, ZC3H15, ZC3H3, ZC3H4, ZC3H7A, ZCCHC18, ZCCHC2, ZCCHC24, ZCCHC7, ZCCHC8, ZCCHC9, ZCWPW1, ZDHHC1, ZDHHC12, ZDHHC13,
ZDHHC21, ZDHHC22, ZDHHC4, ZDHHC7, ZDHHC8BP, ZEB1, ZEB1-AS1, ZER1, ZFAND1, ZFAND2A, ZFAND4, ZFAND6, ZFAS1, ZFHX2, ZFHX3, ZFHX4, ZFP14, ZFP2, ZFP30, ZFP36L1, ZFP36L2, ZFP37, ZFP64, ZFP69B, ZFP90,
ZFPL1, ZFPM1, ZFTRAF1, ZFY, ZFYVE19, ZFYVE21, ZFYVE27, ZHX3, ZIC2, ZKSCAN1, ZKSCAN3, ZKSCAN7, ZMAT5, ZMIZ1-AS1, ZMIZ2, ZMYM3, ZMYM4, ZMYM6, ZMYND12, ZMYND19, ZMYND8, ZNF10, ZNF121, ZNF133, ZNF14,
ZNF140, ZNF148, ZNF16, ZNF160, ZNF174, ZNF18, ZNF181, ZNF185, ZNF189, ZNF19, ZNF195, ZNF207, ZNF212, ZNF213, ZNF213-AS1, ZNF219, ZNF226, ZNF232, ZNF232-AS1, ZNF236, ZNF236-DT, ZNF25-DT, ZNF263, ZNF264, ZNF266,
ZNF267, ZNF271P, ZNF274, ZNF276, ZNF28, ZNF280B, ZNF3, ZNF30, ZNF318, ZNF319, ZNF322, ZNF329, ZNF331, ZNF333, ZNF337-AS1, ZNF341, ZNF341-AS1, ZNF350, ZNF358, ZNF362, ZNF382, ZNF384, ZNF385A, ZNF395, ZNF398,
ZNF407-AS1, ZNF420, ZNF425, ZNF428, ZNF436, ZNF436-AS1, ZNF445, ZNF446, ZNF449, ZNF451, ZNF467, ZNF468, ZNF48, ZNF483, ZNF496, ZNF503, ZNF503-AS2, ZNF507, ZNF514, ZNF516, ZNF516-DT, ZNF524, ZNF526, ZNF527, ZNF528,
ZNF528-AS1, ZNF529, ZNF542P, ZNF544, ZNF549, ZNF551, ZNF555, ZNF558, ZNF561, ZNF561-AS1, ZNF564, ZNF569, ZNF57, ZNF570, ZNF575, ZNF576, ZNF581, ZNF584, ZNF589, ZNF594, ZNF594-DT, ZNF596, ZNF598, ZNF600, ZNF605,
ZNF607, ZNF609, ZNF616, ZNF619, ZNF621, ZNF628, ZNF629, ZNF638, ZNF639, ZNF641, ZNF652, ZNF652-AS1, ZNF655, ZNF664, ZNF668, ZNF672, ZNF688, ZNF691, ZNF691-DT, ZNF692, ZNF692-DT, ZNF696, ZNF697, ZNF7, ZNF70,
ZNF703, ZNF704, ZNF706, ZNF71, ZNF710, ZNF711, ZNF713, ZNF74, ZNF747, ZNF747-DT, ZNF749, ZNF75D, ZNF761, ZNF764, ZNF766, ZNF768, ZNF77, ZNF771, ZNF773, ZNF774, ZNF775, ZNF781, ZNF782, ZNF784, ZNF785,
ZNF786, ZNF787, ZNF799, ZNF8-DT, ZNF800, ZNF813, ZNF821, ZNF830, ZNF843, ZNF852, ZNF853, ZNF865, ZNF875, ZNF879, ZNF891, ZNFX1, ZNRD2, ZNRF1, ZNRF2, ZPR1, ZRANB3, ZSCAN2, ZSCAN20, ZSCAN22, ZSCAN25,
ZSCAN30, ZSCAN32, ZSCAN5A, ZSWIM4, ZSWIM7, ZSWIM9, ZW10, ZYG11B, ZYX
